# GABA shunt

Organism: Homo sapiens
Source: Gene Ontology annotations
Aspect: biological process
Evidence codes: IBA biological aspect of ancestor; IDA direct assay; IEA electronic annotation; IMP mutant phenotype; ISS sequence or structural similarity; TAS traceable author statement

The chemical reactions and pathways resulting in the formation of succinate from L-glutamate via gamma-aminobutyrate (GABA), bypassing two steps of the TCA cycle. It operates through the sequential conversion of glutamate to GABA by glutamate decarboxylase, transamination of GABA to succinic semialdehyde by GABA transaminase, and oxidation of succinic semialdehyde to succinate by succinate semialdehyde dehydrogenase.

Genes annotated directly (5):
- ABAT (4-aminobutyrate aminotransferase): involved in, IDA PMID:15528998; IEA
- ALDH1A1 (aldehyde dehydrogenase 1 family member A1): involved in, ISS
- ALDH5A1 (aldehyde dehydrogenase 5 family member A1): involved in, IMP PMID:15037717
- GAD1 (glutamate decarboxylase 1): involved in, TAS PMID:1549570; IDA PMID:17384644; IEA
- GAD2 (glutamate decarboxylase 2): involved in, TAS PMID:1549570; IBA

Identifier: GO:0006540
Synonyms: 4-aminobutyrate shunt; gamma aminobutyrate shunt; gamma-aminobutyrate shunt; glutamate decarboxylation to succinate
Parent terms: is a succinate metabolic process; is a glutamate metabolic process; is a proteinogenic amino acid metabolic process
